Gene list: inorganic anion transport (GO:0015698)
Species: Danio rerio
Database: FishEnrichr library GO Biological Process 2018
Set type: genes annotated to a Gene Ontology biological process

Genes (14):
- glra4a (glycine receptor, alpha 4a)
- si:ch1073-100f3
- slc12a10
- slc13a1 (solute carrier family 13 member 1)
- slc22a4 (solute carrier family 22 member 4)
- slc25a10b (solute carrier family 25 member 10b)
- slc25a14 (solute carrier family 25 member 14)
- slc26a3.1 (solute carrier family 26 member 3)
- slc26a4 (solute carrier family 26 member 4)
- slc26a5 (solute carrier family 26 member 5)
- slc26a6l1 (solute carrier family 26 member 6, like 1)
- slc34a2a (solute carrier family 34 member 2a)
- slc34a2b (solute carrier family 34 member 2b)
- slc5a5 (solute carrier family 5 member 5)
